# non-syndromic intellectual disability

Organism: Saccharomyces cerevisiae S288C
Source: Alliance of Genome Resources disease annotations
Evidence codes: ISS sequence or structural similarity

An intellectual disability that is characterized by the absence of associated medical and behavioral signs and symptoms.

Associated genes (1):
- TSC13 (trans-2-enoyl-CoA reductase (NADPH) TSC13): implicated, ISS based on TECR (Hsa) PMID:24220030

Further genes annotated to more specific terms (15):
RNA15, SKM1, TRM7, FAA4, STE20, TOM1, CLA4, UBP8, TRM732, GDI1, FAA1, YHP1, FAA3, YPK3, SKY1

Identifier: DOID:0050889
Parent terms: is a intellectual disability
Child terms with annotated genes: non-syndromic X-linked intellectual disability (15)
